Organism: Homo sapiens
Source: DSigDB
Evidence: ChEMBL activity

Targets (4):
- PDGFRB (platelet derived growth factor receptor beta)
- KIT (KIT proto-oncogene, receptor tyrosine kinase)
- FLT3 (fms related receptor tyrosine kinase 3)
- PDGFRA (platelet derived growth factor receptor alpha)

Compound: PONATINIB
